Organism: Danio rerio
Source: singleCellBase
Tissue: Embryos

Markers, PMID 31782996 (3):
zwi, elavl3, ngfrb

Cell type: Neural progeny, Embryos
Papers: A single-cell transcriptome atlas for zebrafish development
